Organism: Homo sapiens
Source: Harmonizome dataset DisGeNET Gene-Phenotype Associations
Set type: phenotype
Association: gene-phenotype associations curated from genetic association studies
Measurement: genetic association by data aggregation from genome-wide association and other genetic association studies

Genes (40):
- AMN (amnion associated transmembrane protein)
- APOA1 (apolipoprotein A1)
- CALCA (calcitonin related polypeptide alpha)
- CASP3 (caspase 3)
- CASP8 (caspase 8)
- CASP9 (caspase 9)
- CAT (catalase)
- CD46 (CD46 molecule)
- CD55 (CD55 molecule (Cromer blood group))
- CFH (complement factor H)
- CFI (complement factor I)
- COL2A1 (collagen type II alpha 1 chain)
- COQ2 (coenzyme Q2, polyprenyltransferase)
- CXCL8 (C-X-C motif chemokine ligand 8)
- FSHR (follicle stimulating hormone receptor)
- GSR (glutathione-disulfide reductase)
- IL11 (interleukin 11)
- IL6 (interleukin 6)
- INS (insulin)
- KNG1 (kininogen 1)
- MAP2K6 (mitogen-activated protein kinase kinase 6)
- OXT (oxytocin/neurophysin I prepropeptide)
- PDSS2 (decaprenyl diphosphate synthase subunit 2)
- PHGDH (phosphoglycerate dehydrogenase)
- PIEZO1 (piezo type mechanosensitive ion channel component 1 (Er blood group))
- PLVAP (plasmalemma vesicle associated protein)
- PMM2 (phosphomannomutase 2)
- POMC (proopiomelanocortin)
- PRF1 (perforin 1)
- PTGS2 (prostaglandin-endoperoxide synthase 2)
- PTHLH (parathyroid hormone like hormone)
- SLC9A1 (solute carrier family 9 member A1)
- SLC9A2 (solute carrier family 9 member A2)
- SLC9A3 (solute carrier family 9 member A3)
- STAT6 (signal transducer and activator of transcription 6)
- TAC1 (tachykinin precursor 1)
- TMEM260 (transmembrane protein 260)
- TNF (tumor necrosis factor)
- UBR1 (ubiquitin protein ligase E3 component n-recognin 1)
- VIP (vasoactive intestinal peptide)

Set: Anasarca
An extreme form of generalized edema with widespread and massive edema due to effusion of fluid into the extracellular space. (Human Phenotype Ontology, HP_0012050)
Link: https://www.disgenet.org/browser/0/1/0/C0151603
